Structure: anterior deirid sensillum
Species: Caenorhabditis elegans
Database: WormBase anatomy annotations
Identifier: WBbt:0006927
Parent terms: is a deirid sensillum
Child terms with annotated genes: ADEshR (301); ADEshL (304); ADE (881); ADEsoL (2); ADEsoR (2)
Further genes annotated only to more specific terms: 1159

Genes expressed here (1):
- dex-1 (Dendrite extension defective protein 1): WBPaper00055641
